Organism: Homo sapiens
Source: ChEA3 tissue library, urinary
Content: genes co-expressed with the factor in samples of this tissue

Co-expressed genes (300):
POU2AF2, MB, RP11-34P13.16, IGKV2OR2-10, TFAP2C, SREBF1, DUXAP2, RIPK4, CH507-42P11.2, THEM6, SIK1, RP11-706C16.13, CTD-2135J3.4, PLXNA1, CACNG6, WNT7B, ALPG, TGM5, RP11-81M19.3, MMEL1, GRIN2D, CLDN4, MSX2, IER5, RP11-253M7.3,
PDLIM1, RP11-434C1.4, RNPEP, RP11-757F18.3, SLC45A3, SH3BP1, LY6E, NECTIN1, HSD17B1P1, CAPN1, OSBP2, PRSS22, KRT19, PVRIG2P, PTGER4, KRT13, VILL, RAP2B, EN1, PPP1R3D, MISP, OVOL2, RBBP8NL, WNT10A, RP11-529A4.7,
LOC440461, PROKR2, ARSH, ALOX15, RP11-298A10.2, DIPK2A, NXPH4, CALHM3, SACK1H, CORO2A, CLIC3, ARHGAP23, KRT33A, MPRIP, ITGB4, RP13-766D20.1, PTGES, VGLL1, PKP3, PEDS1-UBE2V1, IFNL3P1, TRAFD1, ADORA2B, S100P, ACTL10,
CTB-60B18.23, TEKT5, ADA, TJP3, UNC93B1, CNN2P1, SPINT2, RARG, PRR15, RP11-719K4.3, SLC29A3, NTF4, GPR78, RP11-598D12.4, GID8, UNC93B8, AVPI1, C6orf132, MICALL1, ELF3, LTB4R2, LAMA5, HNRNPA1P33, LPCAT4, ZNF385A,
TTC9, DLK2, IGFL1P1, CNNM4, CTB-60B18.22, RAI1, RP11-64D22.5, PRICKLE3, PANX2, GMDS, EPHA1, CRACDL, CIMAP2, RAB25, PYM1, GJD3, CH17-296N19.1, EDARADD, PROM2, PCDH1, LYPD3, RGS19, TRBV30, POU3F1, MYH14,
PDX1, FOXO6, RP11-565P22.6, ALDH1A3, LRRC24, RP11-540B6.3, PLPPR5, PTPRU, KRT16P3, BBLN, RP11-350O14.18, AC010184.1, OTUD1, RNF223, P2RY2, ABCB11, TNFRSF21, FABP4, KAZALD1, KRT3, TTC22, GALNT2, RP11-1166P10.1, RP11-205A8.3, PREP,
TRIM29, TRIM16, CACNG4, RP11-404P21.8, HUS1B, ATP6V1G1P3, UPK3B, SMIM22, CYP2F1, CDC50B, SLC1A5, KRT17P1, TLE6, HCAR2, RP11-271K11.1, PACSIN3, PYGL, ZNF750, GIPC1, RPS6P12, FAM110A, CYP2S1, SPINT1, GKN1, TOM1L2,
PABPC1, BIK, SCRIB, LY6D, CDC42BPG, TINCR, GPC1, TRIM31, B3GALT4, ACKR3, EPN3, NAPRT, TNFRSF1A, RHOV, HMGB1P38, LGALS9C, DHRS9, FGFR3, CIMAP1C, GALNT3, DUSP13B, COMT, AP1M2, CTD-2514C3.1, CPZ,
FSCN2, BCAP31, FRAT1, TRAF4, TACC3, DUSP5, AGR3, SEPTIN9, FASN, S100A5, NHSL3, DPP3, CTD-3199J23.6, PLEKHH3, SLC16A8, EYA2, PCNX3, CGB7, AC011513.3, CBY2, FOXA1, FRAT2, SMARCD2, TMC6, CBLC,
JUP, SCPEP1, RPL5P19, PPP6R1, TMEM238, FGD3, FUT3, UPK1B, CYSRT1, LGALS9B, DGKQ, FOXQ1, REEP4, YTHDF1, MALL, BOLA3P2, TRAF7, OSR2, IDH1, LSR, CSTB, GALNT12, KCNK7, ECEL1P2, GPR87,
MCIDAS, LHX5, IL17RE, RP11-544M22.13, ESRP1, MFSD2A, ALPP, NETO1, PCED1B, RP3-342P20.2, MROH6, PHLDA3, TLNRD1, SLC49A4, HTR2C, PIR, ABCA7, RP11-326L17.1, TMEM253, WNT3A, CFAP77, TRABD, LRP11, GNA15, BATF,
AL034550.1, AADACP1, PRMT2IP, RHPN2, MID1IP1, KRTAP4-8, FAM53A, MAPK13, EFNA3, KCNN4, RP11-19N8.2, PRICKLE4, SRMS, DEFB119, OVOL1, SLC37A1, AC006987.6, MYC, AP1B1, SAMD9, DOK7, RPS6KA4, BNIP5, GPKOW, CCL17

Transcription factor: SOX21 (SRY-box transcription factor 21)
